TARDBP-related predominantly upper-limb distal myopathy
Homo sapiens, Orphanet rare diseases and associated genes

Identifier: ORPHA:700154
Parent terms: is a Autosomal dominant distal myopathy

Associated genes (1):
- TARDBP (TAR DNA binding protein): disease-causing germline mutation(s), PMID:38079474
